# T cell differentiation

Organism: Sus scrofa
Source: Gene Ontology annotations
Aspect: biological process
Evidence codes: IBA biological aspect of ancestor; IEA electronic annotation; ISS sequence or structural similarity

The process in which a precursor cell type acquires characteristics of a more mature T-cell. A T cell is a type of lymphocyte whose definin characteristic is the expression of a T cell receptor complex.

Genes annotated directly (5):
- KIT (KIT proto-oncogene, receptor tyrosine kinase): involved in, ISS
- LCK (LCK proto-oncogene, Src family tyrosine kinase): involved in, IBA; IEA
- LEP (leptin): involved in, ISS; IEA
- LEPR (leptin receptor): involved in, IEA; ISS
- SOX4 (SRY-box transcription factor 4): involved in, ISS; IEA

Genes annotated directly: involved in, IEA (12):
- PRR7 (proline rich 7, synaptic)
- JAG2 (jagged canonical Notch ligand 2)
- PTPRC (protein tyrosine phosphatase receptor type C)
- RHOH (ras homolog family member H)
- NHEJ1 (non-homologous end joining factor 1)
- NFKBIZ (NFKB inhibitor zeta)
- CD4 (CD4 molecule)
- LFNG (LFNG O-fucosylpeptide 3-beta-N-acetylglucosaminyltransferase)
- IKZF3 (IKAROS family zinc finger 3)
- CHD7 (chromodomain helicase DNA binding protein 7)
- DLL4 (delta like canonical Notch ligand 4)
- GPHRA (golgi pH regulator A)

Further genes annotated to more specific terms (55):
- EOMES (eomesodermin)
- SCART1 (scavenger receptor family member expressed on T cells 1)
- STAT3 (signal transducer and activator of transcription 3)
- SEMA4A (semaphorin 4A)
- TGFB1 (transforming growth factor beta 1)
- IRF4 (interferon regulatory factor 4)
- FOXN1 (forkhead box N1)
- ITK (IL2 inducible T cell kinase)
- USP44 (ubiquitin specific peptidase 44)
- THEMIS (thymocyte selection associated)
- IL10 (interleukin 10)
- ASCL2 (achaete-scute family bHLH transcription factor 2)
- ZBTB46 (zinc finger and BTB domain containing 46)
- LY9 (lymphocyte antigen 9)
- MEN1 (menin 1)
- LOC100513868 (butyrophilin-like protein 1)
- ICOS (inducible T cell costimulator)
- SPN (sialophorin)
- ZBTB7B (zinc finger and BTB domain containing 7B)
- MTOR (mechanistic target of rapamycin kinase)
- SLAMF6 (SLAM family member 6)
- KMT2A (lysine methyltransferase 2A)
- TOX (thymocyte selection associated high mobility group box)
- GATA3 (GATA binding protein 3)
- ANXA1 (annexin A1)
- TMEM98 (transmembrane protein 98)
- TBK1 (TANK binding kinase 1)
- IL21 (interleukin 21)
- CD28 (CD28 molecule)
- RSAD2 (radical S-adenosyl methionine domain containing 2)
- IL12B (interleukin 12B)
- CD3D (CD3 delta subunit of T-cell receptor complex)
- IL6R (interleukin 6 receptor)
- RHOA (ras homolog family member A)
- TNFSF8 (TNF superfamily member 8)
- IL6 (interleukin 6)
- RABL3 (RAB, member of RAS oncogene family like 3)
- RIPK3 (receptor interacting serine/threonine kinase 3)
- TBX21 (T-box transcription factor 21)
- ADAM17 (ADAM metallopeptidase domain 17)
- CTSV (cathepsin V)
- AIRE (autoimmune regulator)
- ENTPD7 (ectonucleoside triphosphate diphosphohydrolase 7)
- GLI3 (GLI family zinc finger 3)
- FOXP3 (forkhead box P3)
- RAG1 (recombination activating 1)
- SHH (sonic hedgehog signaling molecule)
- PDP2 (pyruvate dehydrogenase phosphatase catalytic subunit 2)
- GPR183 (G protein-coupled receptor 183)
- PIK3R1 (phosphoinositide-3-kinase regulatory subunit 1)
- BATF (basic leucine zipper ATF-like transcription factor)
- CD8A (CD8 subunit alpha)
- CD3E (CD3 epsilon subunit of T-cell receptor complex)
- ATF2 (activating transcription factor 2)
- CD3G (CD3 gamma subunit of T-cell receptor complex)

Identifier: GO:0030217
Synonyms: T lymphocyte differentiation; T-cell differentiation; T-lymphocyte differentiation
Parent terms: is a lymphocyte differentiation; is a T cell activation
Child terms with annotated genes: T cell differentiation involved in immune response (19); T cell lineage commitment (16); T cell differentiation in thymus (11); extrathymic T cell differentiation (1); gamma-delta T cell differentiation (2); T cell selection (23); cytotoxic T cell differentiation (1); regulatory T cell differentiation (6); alpha-beta T cell differentiation (36); exhausted T cell differentiation (6)
